# COMM domain containing (COMMD)

Organism: Homo sapiens
Source: HGNC gene groups

References: PMID:24080195.

Members (10):
COMMD3, COMMD2, COMMD5, COMMD1, COMMD6, COMMD4, COMMD7, COMMD8, COMMD9, COMMD10

Identifier: HGNC group 979
